# Candidemia

Organism: Homo sapiens
Source: Rat Genome Database disease ontology annotations
Evidence codes: ISO sequence orthology

A form of invasive candidiasis where species of CANDIDA are present in the blood.

Genes annotated directly (2):
- CD1D (CD1d molecule): ameliorates, ISO PMID:32154791
- EPHB2 (EPH receptor B2): exacerbates, ISO PMID:33685996

Identifier: DOID:9008452
Synonyms: Candidemias
Parent terms: is a Invasive Candidiasis; is a Fungemia
